Organism: Mus musculus
Source: Gene Ontology annotations
Aspect: molecular function
Evidence codes: IPI physical interaction

Genes annotated directly (2):
- Ccl21a (C-C motif chemokine ligand 21 (serine)): enables, IPI with UniProtKB:P32248 PMID:9507024
- Ccl19 (C-C motif chemokine ligand 19): enables, IPI with UniProtKB:P32248 PMID:9507024

GO term: CCR7 chemokine receptor binding
Binding to a CCR7 chemokine receptor.
Identifier: GO:0031732
Synonyms: MIP-3 beta receptor binding; type 1 EBV-induced G-protein coupled receptor binding
Parent terms: is a CCR chemokine receptor binding
